Organism: Drosophila melanogaster
Source: Gene Ontology annotations
Aspect: molecular function
Evidence codes: IBA biological aspect of ancestor; IMP mutant phenotype; ISS sequence or structural similarity

Genes annotated directly (1):
- Coq7 (Coenzyme Q7): enables, IMP (has output 3-demethylubiquinol) PMID:39864756; ISS; IBA

GO term: 3-demethoxyubiquinone 3-hydroxylase (NADH) activity
Catalysis of the reaction: a 5-methoxy-2-methyl-3-(all-trans-polyprenyl)benzoquinone + NADH + O2 = a 3-demethylubiquinone + NAD+ + H2O.
Identifier: GO:0160224
Synonyms: 5-methoxy-2-methyl-3-(all-trans-polyprenyl)benzoquinone,NADH:oxygen oxidoreductase (5-hydroxylating) activity
Parent terms: is a oxidoreductase activity, acting on paired donors, with incorporation or reduction of molecular oxygen, NAD(P)H as one donor, and incorporation of one atom of oxygen
